rRNA binding
Arabidopsis thaliana, Gene Ontology annotations

Binding to a ribosomal RNA.

Identifier: GO:0019843
Parent terms: is a RNA binding
Child terms with annotated genes: 5S rRNA binding (11); rRNA primary transcript binding (4); large ribosomal subunit rRNA binding (17); small ribosomal subunit rRNA binding (4)
Aspect: molecular function
Evidence codes: IBA biological aspect of ancestor; IDA direct assay; IEA electronic annotation

Genes annotated directly (8):
- AT1G12800 (Nucleic acid-binding, OB-fold-like protein): enables, IDA PMID:26031782
- AT1G70200 (RNA-binding (RRM/RBD/RNP motifs) family protein): enables, IDA PMID:27138552
- AT3G23620 (Ribosomal RNA processing Brix domain protein): enables, IDA PMID:30210511; IEA; IBA
- BPG2 (P-loop containing nucleoside triphosphate hydrolases superfamily protein): enables, IDA PMID:22526496
- PAC (pale cress protein (PAC)): enables, IDA PMID:28805278
- PPR2 (Tetratricopeptide repeat (TPR)-like superfamily protein): enables, IDA PMID:21435048
- RHON1 (Rho termination factor): enables, IDA PMID:22735703; IBA
- rps7 (ribosomal protein S7): enables, IBA; IEA

Genes annotated directly: enables, IEA (32):
AT1G16740, AT1G33120, AT1G52930, AT1G64510, AT2G18400, AT3G15460, AT3G18760, AT4G10450, AT5G15750, emb2394, IMP4, MEE49, PGY2, PSRP6, RFC3, rpl14, rpl2, rpl20, rpl22, rpl23, RPL23AA, RPL23AB, rpl33, rpl36, rps11,
rps12, rps12-A, rps14, rps18, rps19, rps3, rps8

Genes annotated directly: enables, IBA (9):
AT1G30960, AT1G67460, AT2G31150, AT3G57000, AT5G66470, emb1688, NOF1, RPS5A, RPS5B

Genes annotated directly: enables, IEA; IBA (9):
- rps4 (ribosomal protein S4)
- rpl16 (ribosomal protein L16)
- AT5G15200 (Ribosomal protein S4)
- RPS4 (Disease resistance protein (TIR-NBS-LRR class) family)
- AT2G28815 (50S ribosomal protein L16)
- AT2G07734 (Alpha-L RNA-binding motif/Ribosomal protein S4 family protein)
- AT2G07696 (Ribosomal protein S7p/S5e family protein)
- AT5G39850 (Ribosomal protein S4)
- PPAN (PETER PAN-like protein)

Further genes annotated to more specific terms (30):
- AT1G04480 (Ribosomal protein L14p/L23e family protein)
- AT1G08845 (Ribosomal L18p/L5e family protein)
- AT1G14205 (Ribosomal L18p/L5e family protein)
- AT2G33370 (Ribosomal protein L14p/L23e family protein)
- AT2G37190 (Ribosomal protein L11 family protein)
- AT2G40010 (Ribosomal protein L10 family protein)
- AT2G40360 (Transducin/WD40 repeat-like superfamily protein)
- AT2G40430 (Nop53 protein)
- AT2G43310 (Ribosomal L18p/L5e family protein)
- AT3G09200 (Ribosomal protein L10 family protein)
- AT3G11250 (Ribosomal protein L10 family protein)
- AT3G20230 (Ribosomal L18p/L5e family protein)
- AT3G22450 (Ribosomal L18p/L5e family protein)
- AT3G45020 (Ribosomal L18p/L5e family protein)
- AT3G53430 (Ribosomal protein L11 family protein)
- AT5G14520 (pescadillo-like protein)
- AT5G46160 (Ribosomal protein L14p/L23e family protein)
- AT5G46580 (pentatricopeptide (PPR) repeat-containing protein)
- AT5G51610 (Ribosomal protein L11 family protein)
- AT5G60670 (Ribosomal protein L11 family protein)
- ATL5
- emb2171 (Ribosomal protein L14p/L23e family protein)
- EMB3105 (Ribosomal L18p/L5e family protein)
- HLL (Ribosomal protein L14p/L23e family protein)
- PRPL11 (plastid ribosomal protein l11)
- PRPS20 (chloroplast 30S ribosomal protein S20)
- RH39 (RH39)
- RPL5B (ribosomal protein L5 B)
- SVR7 (pentatricopeptide (PPR) repeat-containing protein)
- TFIIIA (transcription factor IIIA)
